# PID_CDC42_REG_PATHWAY

Organism: Rattus norvegicus
Source: MSigDB C2, Enrichment Map gene sets
Note: members projected from human orthologs

Genes (26):
Bcar3 Mcf2l Ralbp1 Vav2 Arhgef7 Fgd1 Git1 Dnmbp Vav3 Arhgdia Arhgef9 Itsn1 Plcg1 Ngef Arhgap1 Itsn2 Arhgap17 Nme1 Apc Arhgef6 Racgap1 Dock11 Farp2 Dock6 Arhgef25
Spata13
